Organism: Mus musculus
Source: miEAA, GO Annotations indirect mature

microRNAs (18):
mmu-miR-301b-3p, mmu-miR-758-3p, mmu-miR-466l-3p, mmu-miR-24-3p, mmu-miR-362-5p, mmu-miR-15a-5p, mmu-miR-495-3p, mmu-miR-669b-5p, mmu-miR-3074-2-3p, mmu-miR-136-5p, mmu-miR-7b-5p, mmu-miR-324-3p, mmu-miR-17-5p, mmu-miR-30e-5p, mmu-miR-1192, mmu-miR-149-5p, mmu-miR-340-5p, mmu-miR-3572-3p

microRNA set: positive regulation of synaptic vesicle clustering (GO:2000809)
